# X-linked lissencephaly 1

Organism: Mus musculus
Source: Alliance of Genome Resources disease annotations
Evidence codes: IEA electronic annotation

A lissencephaly characterized by classic lissencephaly and intellectual disability in males that has material basis in mutation in DCX on chromosome Xq23.

Associated genes (1):
- Dcx (doublecortin): implicated via orthology, IEA based on DCX (Hsa)

Identifier: DOID:0112239
Synonyms: DCX-RELATED DISORDER; lissencephalies type 1; lissencephaly 1; lissencephaly type 1; lissencephaly type 1 due to doublecortin gene mutation; LISX1
Parent terms: is a lissencephaly; is a X-linked monogenic disease
